# microtubule polymerization (GO:0046785)

Organism: Drosophila melanogaster
Source: FlyEnrichr library GO Biological Process 2018
Set type: genes annotated to a Gene Ontology biological process

Genes (17):
Grip84, ringer, CG32820, msd1, gammaTub23C, Tbce, gammaTub37C, CG3085, CG32819, nudE, Khc, Grip91, Grip75, ens, Sas-4, msps, Plp
